Organism: Bos taurus
Source: Gene Ontology annotations
Aspect: cellular component
Evidence codes: IBA biological aspect of ancestor; IEA electronic annotation

Genes annotated directly (1):
- C1QB (complement C1q B chain): is active in, IBA; IEA

GO term: extrinsic component of presynaptic membrane
The component of the presynaptic membrane consisting of gene products and protein complexes that are loosely bound to one of its surfaces, but not integrated into the hydrophobic region.
Identifier: GO:0098888
Synonyms: extrinsic component of presynaptic plasma membrane
Parent terms: is a extrinsic component of synaptic membrane; part of presynaptic membrane
